Set: NCIH2171 LUNG
Species: Homo sapiens
Database: Enrichr library Cancer Cell Line Encyclopedia
Set type: genes highly expressed in a cancer cell line relative to other lines
Resource: https://portals.broadinstitute.org/ccle/home

Genes (340):
DRAXIN, PFKFB2, SYNGR4, NEUROD6, EYA2, CLDN9, EWSAT1, TP53I11, YTHDF3, TPI1, MEGF11, MAST1, GPR26, CCDC177, TMEM198, ZIC5, RYR2, HMGB3P1, METTL17, LOC100505875, OTUD7A, WRAP73, IQSEC3, APOBEC2, CLSTN2,
LOC100134361, FLRT1, CRTAC1, CHRNA1, SNN, CNTN1, NPPA, SSTR2, CLSTN3, PIP4P1, RAB3A, PMFBP1, DCX, RIPPLY2, CCDC81, GPR88, OLIG1, MRAP2, LOC400692, ZNF384, CFAP61, TNRC6C, POU2AF3, GABRB3, RBFOX3,
SLC25A25, DNAJB7, TENM4, GDAP1L1, GRM8, NHLH1, TMEM121B, NRSN1, SLC26A10P, M1, ENO2, NTNG2, CLDN18, LOC100505738, ZNF423, NKAIN1, LRRC4, GNG8, GNAT3, KREMEN1, THSD7B, SPSB4, EMG1, ZNF483, KALRN,
TP73, CAMSAP1, LOC100507353, FAM124A, RPRM, SCN4B, FOXN1, KLHL32, TMEM74, TAGLN3, ATP2B2, GAP43, NPW, DDX24, C14orf93, STON2, DYNC1H1, CALN1, WIPF3, LDB3, SLC7A14, UCK1, DUSP26, PLPPR1, LRFN5,
EMX1, SOWAHA, GABRB2, CDH7, RPL13P5, OLFM1, CFAP298, SLC6A3, LIN7A, SCGB2A1, TTC5, DPF1, MTCL3, RCOR2, KCNH7, OTOGL, EED, RALGDS, RIMBP2, CHRNB4, NEFL, SLC7A7, ASIC1, KLHL42, FAM66C,
LOC100127974, MYT1L, KCNJ3, SLC17A6, CABP7, ST18, TMPRSS6, ASXL3, SNAP25, COPS7A, KCNQ2, SYN3, HBM, PSTPIP1, BRINP1, SCG3, STX1A, GRIK5, MRPS35, CCM2L, LOC441869, KCNS2, SLN, SUPT16H, CD200,
HEPACAM2, PARP2, YJU2, OLIG2, IRX1, SHF, LPCAT3, DPYSL5, FLJ43390, ESRRG, GABBR2, CHD8, TAFA5, ARHGDIG, ACTL6B, PIWIL2, MYT1, KANK4, TEF, RAB39A, TMEM132E, CHGB, POU5F1P3, COX4I2, UGT3A1,
ELAVL4, CELF4, SHC2, RPRML, POMC, SPATA31E1, SEPTIN3, LRTM2, RPS6KL1, FOXG1, DHRS7C, ZNF334, MYH8, LOC254559, CHST1, GNAO1, CDH12, HPCA, CACNG2, PLCH2, USP5, PDRG1, ZNF219, FCN2, LOC100287576,
TOX4, MUC15, RUNX1T1, RAB2B, GTSE1-DT, DAD1, STXBP5L, KCNK9, PHF21B, TSHR, MIR7-3HG, LOC100652824, KLK15, KCNK3, PPFIA2, DAPL1, LOC283392, NEUROD1, ATCAY, MORC2-AS1, AUTS2, RPAIN, LOC100144602, COLCA1, PEX5,
OXA1L, GPR162, NECAP1, TMEM242, EBF3, REC8, SNTG2, GRM2, SYNDIG1, EML6, CACNA2D2, CBFA2T2, LRRC23, MLF2, CNTNAP2, KCNH5, CHRNA3, SEMA6D, HCN1, METTL3, KCNMB2, LOC440173, TCEAL2, INKA2, LOC284837,
CDK5R2, PPP4R4, MEP1B, MC4R, CACNA1B, NEUROD2, PRPF8, ANKFN1, ZNF536, GNMT, PIANP, TMSB4Y, LOC144486, PLEKHG4B, CAPRIN1, PPP1R17, INSM1, GNB3, PCDH8, PRKG2, OPRK1, ASB6, PHB2, PCAT4, SRRM4,
RALGPS1, FOXJ2, CDH24, IGSF21, BTBD17, CLDN5, ELAVL3, HDGFL2, PWAR5, KCNJ4, ACVR1C, SLC17A7, RTN1, SHD, PCYT1B, FANCF, SOX11, PEX5L, LOC100509205, MGC16703, KCNJ6, CCDC83, SLC8A2, LKAAEAR1, FNDC5,
CD5, SNCB, ZNF835, LOC100507433, SMTNL2, TCP10L, VWA5B2, LINC01551, ANKRD13B, SIX6, ULBP1, CLVS1, GRID2, ARMCX4, ADD2, CREBZF, TGFB3, ARC, HS3ST5, MAPK8IP1, EXOC3L1, SYT4, HDHD5-AS1, ARHGAP19-SLIT1, MRPL51,
NRXN1, ACVR1B, GALNT17, CBLN1, ING4, SEC14L5, DMRTA2, XK, NHLH2, HIKESHI, NMBR, KASH5, MAPT, CTNND2, CAMKV
